Organism: Homo sapiens
Source: Enrichr library Rare Diseases GeneRIF ARCHS4 Predictions
Set type: genes associated with a disease
Resource: https://www.ncbi.nlm.nih.gov/gene/about-generif

Genes (200):
NUP205, MCM5, HNRNPL, URB1, PKMYT1, STIP1, ISOC2, XAB2, TEDC1, HCFC1, CAPN15, TRMT2A, NCLN, NPLOC4, KIFC1, POLRMT, PCP2, RRP7A, C1QBP, SRM, RRS1, U2AF2, H2AX, PDCD11, LRRC59,
IPO4, ELAC2, ICMT, YDJC, PKN3, EBNA1BP2, EIF3B, UBE2S, ALYREF, MYBBP1A, PTGES2, CARM1, TONSL, GRWD1, ADRM1, RRP1, PCP4, GNG13, CLPTM1L, THOP1, NLE1, KIF1C, PRMT1, PWP2, MDH2,
PVALB, MRPS34, INCENP, NDUFV1, DHX37, SMPD4, EIF5A, NOP14, WDR4, MCM4, MYBL2, PACSIN3, PES1, MRTO4, AFG3L2, RRP9, IBA57, CCT5, WDR46, SMG5, PTBP1, TRAP1, ESRRA, RPUSD1, DAZAP1,
CCT3, IRAK1, SERBP1, SCRIB, MYO19, CDC20, LMNB2, TCOF1, POLE, ARMC6, LONP1, PPP5C, DVL1, MRPL12, MRPL4, PPAN, GART, CHTF18, HASPIN, FKBP4, PHRF1, MCM7, VARS1, AKT1S1, WDR5,
PABPC4, DHX30, CDT1, SNRPB, PFAS, ALDOC, TFDP1, NOP2, EIF4G1, NOL6, UBE2M, E2F1, RAVER1, ZNF598, TSSK5P, PSMD3, MRPL37, PA2G4, INTS1, PRPF19, NPM3, FEM1A, TEAD4, WDR62, CCDC86,
NOP9, DDX21, NAT10, DDX54, NELFB, ABCF2, PGAM5, TUFM, NME2, SLC25A10, MBD3, TRIM28, GEMIN4, PPM1G, CAD, MCM2, ANAPC2, SENP3, FASTKD4, PUS1, POLD1, CHERP, AK2, LRRC45, PHB1,
SAPCD2, CA8, EIF4H, ESPL1, IFRD2, PPRC1, ENTR1, PPP1R14B, ZMYND19, CTD-2062F14.2, GOT2, DNMT1, RANGAP1, PHB2, RPTOR, TTLL12, SLC1A5, CDC37, RRP1B, SYMPK, SSRP1, NSUN2, CLUH, POLR1A, LRPPRC,
RANBP1, NOC2L, RNF40, RUVBL2, ATAD3A, SLC4A2, TRMT61A, CALB1, CCT7, RTEL1, TRPC3, AHCY, RCC1, CYC1, GCN1, DUS1L, SPINK6, KHSRP, NUP188, NACC1, TOMM40, MAZ, MTA2, NOLC1, HSPA9

Set: Pontocerebellar hypoplasia type 5
